GO term: glucan 1,4-alpha-glucosidase activity
Species: Gallus gallus
Database: Gene Ontology annotations
Description: Catalysis of the hydrolysis of terminal (1->4)-linked alpha-D-glucose residues successively from non-reducing ends of the chains with release of beta-D-glucose.
Identifier: GO:0004339
Synonyms: glucoamylase activity
Parent terms: is a alpha-glucosidase activity
Aspect: molecular function
Evidence codes: IEA electronic annotation

Genes annotated directly: enables, IEA (6):
- GAA (alpha glucosidase)
- GAA2 (alpha glucosidase 2)
- SI (sucrase-isomaltase)
- GANC (glucosidase alpha, neutral C)
- SIIL (sucrase-isomaltase, intestinal-like)
- MGAM (maltase-glucoamylase (alpha-glucosidase))
